Organism: Homo sapiens
Source: GenCC gene-disease validity submissions

Genes (1):
- NADSYN1 (NAD synthetase 1): moderate (autosomal recessive, Ambry Genetics); limited (autosomal recessive, Labcorp Genetics (formerly Invitae)) PMID:31883644 PMID:36649848; strong (autosomal recessive, G2P) PMID:31883644 PMID:35491967; strong (autosomal recessive, PanelApp Australia) PMID:31883644; 1 more

Disease: vertebral, cardiac, renal, and limb defects syndrome 3
Identifier: MONDO:0030077
